Organism: Homo sapiens
Source: Harmonizome dataset GDSC Cell Line Gene Expression Profiles
Set type: cell line
Association: gene-cell line associations by differential expression of gene across cell lines
Measurement: gene expression by microarray

High expression (129):
PRDM8 MRPL44 HKDC1 ZNF80 SIX5 PTGDS KLHL1 SRY MPPED1 HIGD1B AIMP1 ENPEP ANXA7 P2RX4 ETV3 LOC157562 BBS7 ACTL7A SCAND2P ARG2 EMC1 LILRA3 CSN1S1 TIAM2 KRT36
CRHBP ATP4B SLC9A3 GEM SCTR EIF5A2 OR1A1 UBA6 FBXO28 FAH TMSB4Y TPMT HTR7P1 MYL1 ARF1P1 PDE10A MELTF STX8 AARS1 PFKP ITPKA LBP MAP3K10 AMHR2 PJA2
GTF2H1 KIFBP ASCL3 APOL2 PLIN2 SNTB1 CTSD MYH11 HOXA2 ZFAND1 SARDH RAB3IL1 HPCAL1 HABP4 PTPN14 LY6G6E MASP1 GCM1 MCF2L2 KRT37 ANGPTL3 ACHE DUSP21 MMP19 MAF
MYCT1 HNF4G CCSER2 BMPR1B LATS1 TPSG1 VPS26A DNAAF11 COMMD8 IL18R1 KCNMA1 RRAGA RB1CC1 CTSZ POLR2K NFIL3 DKFZP434A062 SLC13A2 NSMAF GJB4 SYNJ2 SCGB1D1 GRIN2B GP2 IRS4
RAPGEF1 KCNQ3 VEGFA TAF12 APBB2 USP25 NEK4 TCEA1 DIP2C SLC2A4 MYO1E RBCK1 TTC4 FTSJ1 DAD1 FUT9 FRYL REM1 SEL1L PGGT1B TSC22D4 OR6A2 SLC2A1 CHRDL1 OGFRL1
RAB23 VSIG4 NUS1P3 VPS26C

Low expression (162):
HIF1A, RAD9A, MOSPD3, TMC5, TTLL4, SARS2, COX7C, ITPKC, BRF2, ANKRD6, SNRNP35, GMPPA, ARF3, PHKG2, UBTF, RHBDD3, SAV1, COQ8A, LPCAT3, STXBP6, HNRNPA1, ADAM5, PLCXD1, TNPO1, STX5,
HIBCH, PDCL, SMUG1, MAPK12, LDB1, DES, AP4M1, CCDC25, TMF1, EIF3K, NOC4L, SNRPA, PHGDH, DCAF11, RBM23, TRAF3IP2, BCL11A, SEMA4G, NR4A1, EDC3, CHERP, DENND4A, ZGPAT, HSD17B8, PLP1,
BTG2, MYCL, FRAT1, HNRNPA2B1, PSMB4, DBP, TTI1, ALDOC, H2AC25, GMIP, PIK3C2B, POLR3G, GALT, EGLN2, EIPR1, MBD4, ZNF688, ARMC6, UBOX5, IL23A, ABCB6, HNRNPL, SRSF9, HCFC2, TRIM32,
ZBTB3, PPP1CC, RPL7A, ZDHHC24, FRY, JAM3, VDAC3, SLC15A2, ROCK1, NAA40, NDRG3, IGHD, PAFAH1B3, KCNMB3, NFATC3, PPM1G, SCIN, TRMT9B, CNPY2, DPY19L1P1, DNAI2, FUZ, MSRA, IFT74, RNF122,
ABCA5, METTL9, FLJ21369, GAREM1, CS, LGALS4, NUP214, CTDP1, GPR153, SRRM2, PAFAH2, PANK4, RFX3, PRDM10, TECR, TIAM1, NAT9, AGO4, DCXR, BPTF, ELL3, BRAP, SRRT, CEP250, CSTF1,
SREK1, TMEM131L, DAXX, KBTBD4, OSBPL1A, KIAA1217, MVK, MON1B, LUC7L3, OR7E156P, NPHP1, CA11, FASN, CNOT2, RAE1, UBL4A, SLC38A12, RSRC1, HIVEP3, CHMP7, PPIE, POLR3D, SERGEF, TRMU, GORASP1,
GABRA1, RPS23, MADD, MTG1, RSPH14, PPFIBP2, RNF44, FDPS, FBL, AHDC1, KCNAB1, CCND3

Gene set: 786-0
This line was derived from a primary clear cell adenocarcinoma. The karyotype is hypertriploid; Y was present in 60% the cells examined. The cells display both microvilli and desmosomes, and can be grown in soft agar. The cells produce a PTH like peptides that is identical to peptides produced by breast and lung tumors. (Experimental Factor Ontology, EFO_0005707)
